# PMC10024547-jjac127 Suppl Supplementary Table s1-s19.xlsx-Suppl14-MR-Gene NR3C2

Organism: Homo sapiens
Source: Enrichr library Rummagene transcription factors
Set type: gene sets mined from supplementary tables of open-access papers
Resource: https://rummagene.com/

Genes (15):
- AIM2 (absent in melanoma 2)
- ALDH1A3 (aldehyde dehydrogenase 1 family member A3)
- BCL6 (BCL6 transcription repressor)
- ITGB2 (integrin subunit beta 2)
- KBTBD11 (kelch repeat and BTB domain containing 11)
- MAD1L1 (mitotic arrest deficient 1 like 1)
- PRKAR1B (protein kinase cAMP-dependent type I regulatory subunit beta)
- RPS9 (ribosomal protein S9)
- S100A10 (S100 calcium binding protein A10)
- SCARB1 (scavenger receptor class B member 1)
- STON1 (stonin 1)
- STON1-GTF2A1L (STON1-GTF2A1L readthrough)
- TMEM176B (transmembrane protein 176B)
- VMP1 (vacuole membrane protein 1)
- XCR1 (X-C motif chemokine receptor 1)

Study: PMC10024547
